Organism: Rattus norvegicus
Source: Gene Ontology annotations
Aspect: molecular function
Evidence codes: IBA biological aspect of ancestor; IDA direct assay; IEA electronic annotation; ISO sequence orthology; ISS sequence or structural similarity; TAS traceable author statement

Genes annotated directly (8):
- Ca2 (carbonic anhydrase 2): enables, IDA PMID:6425289; IEA; ISS; IBA; 1 more
- Ca5a (carbonic anhydrase 5A): enables, IDA PMID:7937950; IEA; IBA; ISO
- Ca15 (carbonic anhydrase 15): enables, IEA; IBA
- Ca5b (carbonic anhydrase 5B): enables, IEA; ISS; IBA; ISO
- Ca7 (carbonic anhydrase 7): enables, IEA; ISO
- Ca1 (carbonic anhydrase 1): enables, IEA; ISS; IBA; ISO
- Ca3 (carbonic anhydrase 3): enables, TAS PMID:10900145; IEA; ISS; IBA; 1 more
- Ca4 (carbonic anhydrase 4): enables, IDA PMID:1533109; IEA; ISS; IBA; 1 more

Genes annotated directly: enables, IEA (4):
- Ca10 (carbonic anhydrase 10)
- Ca11 (carbonic anhydrase 11)
- Ca13l1 (carbonic anhydrase 13 like 1)
- Ca8 (carbonic anhydrase 8)

Genes annotated directly: enables, IEA; IBA; ISO (5):
Ca14, Ca6, Ca12, Ca9, Ca13

GO term: carbonate dehydratase activity
Catalysis of the reaction: hydrogencarbonate + H+ = CO2 + H2O.
Identifier: GO:0004089
Synonyms: carbonic anhydrase activity
Parent terms: is a hydro-lyase activity
